regulation of peroxisome organization
Macaca mulatta, Gene Ontology annotations

Any process that modulates the frequency, rate or extent of peroxisome organization.

Identifier: GO:1900063
Synonyms: regulation of peroxisome organisation
Parent terms: is a regulation of organelle organization
Regulates: regulates peroxisome organization
Aspect: biological process
Evidence codes: IEA electronic annotation

Genes annotated directly (3):
- DNM1L (dynamin 1 like): involved in, IEA
- PJVK (pejvakin): involved in, IEA
- MAVS (mitochondrial antiviral signaling protein): involved in, IEA
